MRS923
Homo sapiens, Probes & Drugs

Targets (6):
- ABCB1 (ATP binding cassette subfamily B member 1): cellular pActivity 4.57
- ABCG2 (ATP binding cassette subfamily G member 2 (JR blood group)): cellular pActivity 5.22
- ADORA1 (adenosine A1 receptor): antagonist; biochemical pActivity 4.56
- ADORA2A (adenosine A2a receptor): antagonist; biochemical pActivity 4.3
- ADORA2B (adenosine A2b receptor): biochemical pActivity 4.33
- ADORA3 (adenosine A3 receptor): cellular pActivity 5.58
